positive regulation of glomerulus development
Rattus norvegicus, Gene Ontology annotations

Any process that increases the rate, frequency or extent of glomerulus development, the progression of the glomerulus over time from its initial formation until its mature state. The glomerulus is a capillary tuft surrounded by Bowman's capsule in nephrons of the vertebrate kidney.

Identifier: GO:0090193
Parent terms: is a positive regulation of kidney development; is a regulation of glomerulus development
Regulates: positively regulates glomerulus development
Child terms with annotated genes: positive regulation of metanephric glomerulus development (3)
Aspect: biological process
Evidence codes: ISO sequence orthology; ISS sequence or structural similarity

Genes annotated directly (2):
- Ppp3ca (protein phosphatase 3 catalytic subunit alpha): involved in, ISS; ISO
- Nog (noggin): involved in, ISS; ISO

Further genes annotated to more specific terms (3):
Agtr2 Pax2 Ret
